Phenotype: resistance to chemicals: normal (sodium dodecyl sulfate)
Species: Saccharomyces cerevisiae S288C
Database: Saccharomyces Genome Database phenotype annotations
Parent terms: is a resistance to chemicals: normal

Genes whose perturbation gives this phenotype (3):
- ASR1 (ubiquitin-protein ligase ASR1): null, classical genetics PMID:16391921; null, homozygous diploid PMID:16391921
- BCK1 (mitogen-activated protein kinase kinase kinase BCK1): null, classical genetics PMID:17028344
- SLT2 (mitogen-activated serine/threonine-protein kinase SLT2): null, classical genetics PMID:17028344
